# Splenic Diseases

Organism: Homo sapiens
Source: Harmonizome dataset CTD Gene-Disease Associations
Set type: disease
Association: gene-disease associations by manual literature curation
Measurement: association by literature curation

Genes (265):
TLX1, CYP1A2, AHR, CYP1B1, ENPP2, CYP1A1, IGFBP3, KDR, IGFBP2, CCNB1, RHOB, IL2RB, MAPK3, MAPK1, IL6, ADIPOQ, SERPING1, HSD11B2, BAX, FN1, LEF1, CISH, CDK1, PGC, RRM1,
CA8, CCL2, CXCL12, RASSF4, HMGB2, HIF1A, AR, TOP2A, ORM1, PFKFB1, MCM2, EEF2, INHBA, PLCB4, PRIM2, AQP3, MDM2, SGMS1, CCNE1, CYP17A1, SPON1, EGF, CCNA2, LRRC26, NR1I3,
CDC20, CLEC5A, PDXK, SCGB3A2, FOXP1, TXNIP, CD6, CES3, MYLK2, CYP11B1, TRIP13, TTR, CCND2, S100A11, ABCB1, NFIB, DOCK7, TEX30, HLA-DMB, C3, GADD45A, FABP4, MGST3, CCNA1, NR3C1,
GPR88, CD1D, ALB, SCN4B, CIB2, SLC1A3, VCAM1, DGAT2, RELB, CDON, RAG1, GALNT15, TGFB1, KLF5, DTNB, LDB3, CPA2, PCNA, ACP7, PDE7B, CRLF1, PTK2B, GSTT2, SOCS2, YPEL1,
PLEKHA1, AGTR1, MKI67, CAPZA1, HLA-DQA1, SLC7A5, ENO2, RGS8, MCM5, KRTAP19-4, TIMMDC1, RPS16, SIRPB1, SEMA6A, IGF1, CHST15, NPTX1, CYP11B2, EIF4EBP2, ME3, COX7A1, SELENOP, PDZD9, ALDH1A1, ZCCHC13,
CCDC74A, ITPRID1, MLIP, KIFC1, CHN2, ANK1, PDGFRA, DHCR7, CYP3A7, HS3ST1, DACT2, CKAP4, BCL2, GRIN2A, LPL, CTNND1, A2M, MCF2L, POR, TSC22D1, STIL, GRIN2B, PTTG1, FMO1, MRGPRX2,
PTGS2, DEFB114, LILRA6, F2R, RBMS1, AQP1, KNTC1, MOGAT1, NR4A2, ITSN1, TPM1, TIMM10B, SQLE, IRF1, GADL1, ITGAD, SAA2, HMGCR, EPHX1, C8B, AZGP1, CDK2, PPP2R2B, IL17RB, LIN7A,
SGO1, FGF1, HIVEP1, ALDH18A1, SOD1, FIGNL1, ATP2B2, GLUL, RAD51, CYP2F1, SOX11, IL10, VEGFD, SLCO4A1, WASF3, GGACT, FAM43B, NR1I2, NAB2, LGR6, GNG13, MBL2, ATP5MC1, CCNG1, ANKRD12,
ACSL1, CYP2E1, RRM2, CYP19A1, DEPDC1, CALM3, FANCD2, CCNB2, TP53, COL3A1, SPP1, IL1RN, CDCA5, MANBAL, ASB16, EFCAB11, ZIC4, RMRP, PLEKHG6, CSRP2, ASPH, ESPL1, PDE4DIP, TNF, ITGA4,
CRYAB, PCDH11X, LANCL3, SRD5A2, FAT2, LMBRD2, MYO1B, ZMYND15, USP44, SFRP1, AGBL2, TCHP, SCARF1, TFF3, IL7, BARD1, FKBP1A, CDCA2, ST6GAL1, PRIM1, NUF2, MSR1, CSRP1, CYP27B1, SMPD3,
HNF1A, NFKBIA, UQCR10, TTLL5, PDE6H, EBF2, SNTG1, TMEM255A, SYT10, KNDC1, PVR, CIDEA, SLC7A1, HAS2, HSD17B7

Link: http://ctdbase.org/detail.go?type=disease&acc=MESH:D013158
